Patchy sclerosis of finger phalanx
Homo sapiens, Human Phenotype Ontology gene annotations

Uneven (irregular) increase in bone density of one or more of the phalanges of the hand.

Identifier: HP:0009772
Synonyms: Patchy sclerosis of the phalanges of the hand; Phalangeal sclerosis; Uneven increase in bone density in finger bone
Parent terms: is a Patchy sclerosis of hand bones; is a Patchy osteosclerosis; is a Sclerosis of finger phalanx

Genes with this phenotype in their diseases (1):
- GJA1 (gap junction protein alpha 1): craniometaphyseal dysplasia, autosomal recessive (OMIM:218400)
